microRNA set: NONHSAG044760
Species: Homo sapiens
Database: miEAA, NPInter mature

microRNAs (6):
- hsa-miR-144-3p
- hsa-miR-216a-3p
- hsa-miR-28-3p
- hsa-miR-3681-3p
- hsa-miR-582-3p
- hsa-miR-665
